otolith development
Macaca mulatta, Gene Ontology annotations

The process whose specific outcome is the progression of the otolith over time, from its formation to the mature structure.

Identifier: GO:0048840
Parent terms: is a animal gross anatomical part developmental process; part of inner ear development
Child terms with annotated genes: otolith morphogenesis (3); otolith mineralization (3)
Aspect: biological process
Evidence codes: IEA electronic annotation

Genes annotated directly: involved in, IEA (4):
SLC30A4, OTOP1, BLOC1S6, AP3D1

Further genes annotated to more specific terms (4):
LRIG1, TTC39C, OTOL1, OC90
